Organism: Homo sapiens
Source: Alliance of Genome Resources disease annotations
Evidence codes: IEP expression pattern

Associated genes (1):
- CLU (clusterin): marker, IEP PMID:19903339

Disease: nasal cavity adenocarcinoma
A nasal cavity carcinoma that derives from epithelial cells of glandular origin.
Identifier: DOID:4930
Synonyms: adenocarcinoma of nasal cavity; adenocarcinoma of the nasal cavity
Parent terms: is a adenocarcinoma; is a nasal cavity carcinoma
